Structure: Cpap
Species: Caenorhabditis elegans
Database: Alliance of Genome Resources curated wild-type expression
Description: embryonic cell
Identifier: WBbt:0006628
Parent terms: is a embryonic cell

Genes expressed here (3):
- hlh-2 (Helix-loop-helix protein hlh-2): (Nematoda Life Stage, immunohistochemistry) PMID:9187144
- pal-1 (Homeobox protein pal-1): (Nematoda Life Stage, immunohistochemistry) PMID:11133155
- vab-7 (Homeobox protein vab-7): (Nematoda Life Stage, in situ reporter) PMID:8654927; (Nematoda Life Stage, RNA in situ) PMID:8654927
